Organism: Mus musculus
Source: Alliance of Genome Resources disease annotations
Further genes annotated only to more specific terms: 976
Evidence codes: IEA electronic annotation

Associated genes (1):
- Wt1 (WT1 transcription factor): marker via orthology, IEA based on WT1 (Hsa)

Disease: male reproductive system disease
A reproductive system disease that affects male reproductive organs.
Identifier: DOID:48
Synonyms: male genital disease; male genital diseases
Parent terms: is a reproductive system disease; is a Male Urogenital Diseases
Child terms with annotated genes: epididymis disease (3); spermatic cord torsion (2); male infertility (279); varicocele (9); penile disease (80); sexual dysfunction (43); testicular disease (107); prostate disease (444); infertility (302); Male Genital Neoplasms (417); Sexually Transmitted Diseases (154)
